Organism: Homo sapiens
Source: miEAA, miRBase Seed family mature

microRNAs (1):
hsa-miR-455-3p

microRNA set: CAGUCCA
